Organism: Mus musculus
Source: miEAA, miRWalk GO mature

microRNAs (12):
mmu-miR-7b-5p, mmu-miR-30e-5p, mmu-miR-324-3p, mmu-miR-136-5p, mmu-miR-124-3p, mmu-let-7b-5p, mmu-miR-24-3p, mmu-miR-149-5p, mmu-miR-340-5p, mmu-miR-9-5p, mmu-miR-26a-5p, mmu-miR-425-5p

microRNA set: GO0004864 protein phosphatase inhibitor activity
